Organism: Rattus norvegicus
Source: Reactome, Enrichment Map gene sets
Note: members projected from human orthologs

Genes (4):
Bdnf, Ntf4, Ntrk2, Plcg1

Pathway: Activated NTRK2 signals through PLCG1
Identifier: 10186973
